response to nitrite
Rattus norvegicus, Gene Ontology annotations

Any process that results in a change in state or activity of a cell or an organism (in terms of movement, secretion, enzyme production, gene expression, etc.) as a result of a nitrite stimulus.

Identifier: GO:0080033
Parent terms: is a response to nitrogen compound; is a response to oxygen-containing compound
Child terms with annotated genes: cellular response to nitrite (2)
Aspect: biological process
Evidence codes: IEP expression pattern

Genes annotated directly (1):
- Mb (myoglobin): involved in, IEP PMID:1858930

Further genes annotated to more specific terms (2):
Hif1a, Ppargc1a
